Organism: Drosophila melanogaster
Source: Alliance of Genome Resources curated wild-type expression

Genes expressed here (2):
- DAT (Dopamine transporter): (adult stage, in situ reporter)
- Vmat (Vesicular monoamine transporter): (adult stage, in situ reporter)

Structure: adult crepine
A thin, bilaterally paired synaptic neuropil domain that wraps around the medial lobe of the mushroom body. Many neurons in this domain enter the lobes to form extensive connections with Kenyon cell fibers.
Identifier: FBbt:00045037
Synonyms: CRE; IPa
Parent terms: is a synaptic neuropil domain; part of inferior neuropils
